Transcription factor: HOXA1 (homeobox A1)
Species: Homo sapiens
Database: ChEA3 tissue library, cervix
Content: genes co-expressed with the factor in samples of this tissue

Co-expressed genes (300):
HOXA4, GJB5, ARL2BP, CSNK2A1, FHOD3, MAL2, GNPNAT1, CLCA3P, BMS1P10, FOXD1, ZNF256, CCND2, HOXA3, RAB27B, GJB6, SH3BGRL2, TMEM265, ZNF625, FABP5P7, CDH1, PSMF1, RP11-423H2.1, CXorf49, CXorf49B, SMOC2,
PGAP4, HSD17B3, THSD1, ZNF525, ERVMER34-1, ANO1, ZNF415, FOXA2, COCH, ANKEF1, ALDH1A3, CALM1, SERPINA5, IVL, RP11-618P13.1, SH3BP1, RNASE7, ENTPD3, SCEL, ZNF718, MAP9, RNF2, PLPPR5, LINC00431, MED27,
HAS2, TUBBP5, ZNF658, ABTB3, ELK3, MAX, CTNNBIP1, AC006116.27, STN1, PRSS3, AC027612.6, GPN1, PAX8, CYP4F11, KLHL5, MNAT1, UBE2D2, ZNF699, KRT6A, ANKRD40, NALCN, EHHADH, NGFR, HOXA2, TMEM141,
RCAN3, PTHLH, ZNF878, KDM4D, CTD-2583A14.9, GRPR, C3orf38, LRRC8C, ZDHHC20, ASIC2, FGF11, VSTM2L, PRKCQ, BLCAP, PTMA, BEX1, CA10, STX6, CT62, FAM110A, ZNF410, CTSV, HMGB1, SGMS2, TBX18,
GPR15LG, TFCP2L1, STEAP1, CREB1, ISY1-RAB43, S100A14, LHX1, RP11-255H23.2, FAM3C2P, BRMS1L, PCDHA12, AFAP1L2, ITGA6, KIAA1191, RPL23AP69, GJB3, FLRT3, LHX6, HOXB4, PXN, MGAT2, LAMC2, ANXA8, RSPO4, MYH16,
UBE2V1, CDH3, RP11-1365D11.1, ZNF845, PTPN9, ZNF883, PPP1R14C, C1orf116, KIAA1549L, CERS6, INPP4B, MAGEE1, STEAP1B, RPS26P4, CARD11, ZNF702P, MATN3, ZNF569, GABRA5, GJB2, SERPINB5, RP11-402P6.12, TUBAL3, ZNF732, RAB38,
COL22A1, CDHR1, ARB2BP, ZBED2, ADGRF4, BNC1, CCND1, RPL7AP28, ANKRD20A10P, CGB8, DCBLD2, PSPC1P2, TRNP1, MOCS1, HMGN2P36, TTC4, CDC50B, NLRP3P1, HMGA1P1, SLITRK6, HNRNPA1P33, HMGA2, MALL, QRFPR, GRIP1,
ZNF518B, PEAR1, FGFBP1, KCNQ5, MBOAT2, GPAT2, IRF6, RAMP2, PREP, ACTG1P11, ACTG1P2, F3, C14orf39, OR2W3, RGS20, NETO1, CRISPLD1, ALOXE3, ZNF658B, ANXA8L1, RP11-794P6.2, MRPL30P1, NSFL1C, EFNB2, PNLIPRP3,
C18orf54, TUBB8, RAB18, ZNF137P, WIF1, RIPPLY2, VEGFC, CSNK1A1, COL17A1, KDF1, CNTNAP3P2, AC093616.4, MRGPRX3, PHYHIPL, LAMA3, SH2D5, GPR19, GALNT3, HNRNPA1P34, TMED7-TICAM2, EHBP1, ESX1, LRRC8B, RBM11, CTD-2576F9.1,
PCNPP3, CPNE4, CGB7, RP11-478C6.6, MAOA, ITGB6, TSPAN1, CLDN7, APCDD1L, NTAQ1, EEF1A1P1, EIF6, ALCAM, SERPINB7, TGFA, PPIAP9, EPB41L5, KRT19P1, AC087762.1, STK24P1, GPR87, ERICH2, SYNJ2BP-COX16, ZNF354C, P2RY2,
AD000091.3, EVA1A, RPSAP52, EMB, SORCS3, HTR7, CYGB, WDR89, TMEM125, ZNF730, OVOL2, GYG1P1, PTBP3, PRKAG2, PPP4R4, CYP24A1, HSPE1P3, CDS1, PAQR9, NET1, OVOL1, SOCS2, PTPRZ1, BNIP3P17, ELAVL2,
RIPK4, ANKRD20A2P, IGFBPL1, AP003419.11, EPCAM, ANKRD6, HNRNPA1P8, RPL7L1P1, KHSRPP1, INPP5A, ARSI, NKX1-2, KRT76, UAP1, AC079776.4, S100A2, SOX17, ZNF879, BIK, PRSS8, FBXL21P, ARL4C, GCNT1, B4GALT6, TP63
